Structure: metencephalon
Species: Mus musculus
Database: Alliance of Genome Resources curated wild-type expression
Identifier: EMAPA:17071
Parent terms: part of hindbrain
Child terms with annotated genes: rhombomere 1 (65); rhombomere 2 (79); metencephalon lateral wall (5942); metencephalon floor plate (102); metencephalon roof (231)
Aspect: anatomical structure
Further genes annotated only to more specific terms: 5959

Genes expressed here (177):
- 5830411J07Rik: (TS23, RNA in situ) PMID:21267068
- A330009N23Rik: (TS23, RNA in situ) PMID:21267068
- Acsl5: (TS23, RNA in situ) PMID:21267068
- Adcyap1: (TS19, RNA in situ) PMID:9729410
- Adra1a: (TS23, RNA in situ) PMID:21267068
- Amfr: (TS20, RNA in situ) PMID:18537943; (TS19, RNA in situ) PMID:18537943
- App: (TS21, immunohistochemistry) PMID:8207383
- Arid1a: (TS19, RNA in situ) PMID:11318604; (TS20, RNA in situ) PMID:11318604
- Arnt: (TS19, RNA in situ) PMID:12502753
- Atoh1: (TS21, RNA in situ) PMID:7721778; (TS20, RNA in situ) PMID:7721778
- Atoh8: (TS20, RNA in situ) PMID:25578518; (TS19, RNA in situ) PMID:25578518
- Atp1a3: (TS24, RNA in situ) PMID:8203495
- Atrx: (TS19, RNA in situ) PMID:7874112
- AU021063 (expressed sequence AU021063): (TS23, RNA in situ) PMID:21267068
- Bcl7a: (TS23, RNA in situ) PMID:21267068
- Btg2: (TS23, RNA in situ) PMID:21267068
- C130023C23Rik: (TS23, RNA in situ) PMID:21267068
- Cacna1h: (TS23, RNA in situ) PMID:12060068; (TS20, RNA in situ) PMID:12060068
- Cck: (TS20, RNA in situ) PMID:18462884; (TS25, RNA in situ) PMID:18462884; 2 more
- Cdh1: (TS20, immunohistochemistry) PMID:1295725
- Clasp2: (TS23, RNA in situ) PMID:21267068
- Clic1: (TS20, RT-PCR) PMID:32097463
- Clmn: (TS23, RNA in situ) PMID:21267068
- Cntn2: (TS19, RNA in situ) PMID:11076752; (TS20, RNA in situ) PMID:11076752
- Cpne4: (TS23, RNA in situ) PMID:21267068
- Crabp1: (TS20, RNA in situ) PMID:1333403
- Crabp2: (TS20, RNA in situ) PMID:1333403
- Crh: (TS19, immunohistochemistry) PMID:10619566
- Cxcr4 (C-X-C motif chemokine receptor 4): (TS19, RNA in situ) PMID:10479460
- Dbx1: (TS20, RNA in situ) PMID:1355604; (TS19, RNA in situ) PMID:1355604
- Dennd6b (DENN domain containing 6B): (TS23, RNA in situ) PMID:21267068
- Dmbx1: (TS21, RNA in situ) PMID:12055180; (TS19, RNA in situ) PMID:12055180
- Dmd: (TS21, RNA in situ) PMID:1429837
- Dmrtb1: (TS20, RNA in situ) PMID:41630050
- Dnmt3b: (TS23, RNA in situ) PMID:21267068
- Dpf1: (TS23, RNA in situ) PMID:21267068
- Dpp6: (TS18, RNA in situ) PMID:20817268; (TS20, RNA in situ) PMID:20817268
- Dpyd: (TS23, RNA in situ) PMID:21267068
- Dscam: (TS20, RNA in situ) PMID:12435380; (TS20, RNA in situ) PMID:12051741
- Dscaml1: (TS20, RNA in situ) PMID:12051741
- Dusp26: (TS23, RNA in situ) PMID:21267068
- Dyrk1a: (TS23, RNA in situ) PMID:8975710
- Ebf2: (TS20, RNA in situ) PMID:9211912; (TS21, RNA in situ) PMID:9211912; 1 more
- Efna5: (TS20, immunohistochemistry) PMID:20738842
- En1: (TS19, RNA in situ) PMID:37298722
- En2: (TS18, RNA in situ) PMID:10354469; (TS20, RNA in situ) PMID:2454212; 1 more
- Epha2: (TS19, RNA in situ) PMID:7609620
- Epha4: (TS23, RNA in situ) PMID:7609620; (TS21, RNA in situ) PMID:7609620
- Epha5: (TS22, RNA in situ) PMID:9221918; (TS19, RNA in situ) PMID:9221918; 1 more
- Esr1: (TS19, RNA in situ) PMID:7592654
- Esrra: (TS21, RNA in situ) PMID:9256346
- Fgf15: (TS19, RNA in situ) PMID:21172336; (TS20, RNA in situ) PMID:21172336
- Fgf8: (TS20, RNA in situ) PMID:7873403; (TS19, RNA in situ) PMID:7873403; 1 more
- Frs2: (TS19, RNA in situ) PMID:11335123; (TS18, RNA in situ) PMID:11335123
- Frs3: (TS18, RNA in situ) PMID:11335123
- Fzd10: (TS20, RNA in situ) PMID:17582687
- Fzd9: (TS20, RNA in situ) PMID:17582687
- Gad1: (TS20, knock-in reporter) PMID:22627282; (TS24, knock-in reporter) PMID:22627282; 2 more
- Gap43: (TS20, RNA in situ) PMID:12106019; (TS20, immunohistochemistry) PMID:12106019
- Gas6: (TS23, RNA in situ) PMID:21267068
- Gata2: (TS20, RNA in situ) PMID:22627282; (TS20, immunohistochemistry) PMID:22627282
- Gata3 (GATA binding protein 3): (TS20, RNA in situ) PMID:22627282
- Gli2: (TS19, RNA in situ) PMID:8150204
- Gli3: (TS19, RNA in situ) PMID:8150204
- Gpi1: (TS19, RNA in situ) PMID:18537943; (TS20, RNA in situ) PMID:18537943
- Gpx3: (TS20, RNA in situ) PMID:21948268
- Gsx1: (TS19, RNA in situ) PMID:8589431
- Hdac1: (TS19, RNA in situ) PMID:20979029
- Hdac3: (TS19, RNA in situ) PMID:20979029
- Hes5: (TS19, RNA in situ) PMID:7836401
- Hmga1: (TS20, RNA in situ) PMID:8957086
- Hoxb1: (TS19, RNA in situ) PMID:11076752
- Htt: (TS22, RNA in situ) PMID:8528205
- Id3: (TS21, RNA in situ) PMID:7655079
- Id4: (TS19, RNA in situ) PMID:37298722
- Ifi44l (interferon-induced protein 44 like): (TS23, RNA in situ) PMID:21267068
- Irx1: (TS19, RNA in situ) PMID:37298722; (TS19, RNA in situ) PMID:11520674; 1 more
- Irx2: (TS19, RNA in situ) PMID:11520674; (TS19, RNA in situ) PMID:37298722; 1 more
- Irx3: (TS20, RNA in situ) PMID:11520674; (TS19, RNA in situ) PMID:11520674
- Irx5: (TS19, RNA in situ) PMID:11520674; (TS20, RNA in situ) PMID:11520674
- Kirrel2: (TS20, RNA in situ) PMID:15927725; (TS23, RNA in situ) PMID:21267068
- Lbx1: (TS19, RNA in situ) PMID:8645601
- Lgr5: (TS21, RNA in situ) PMID:9920770
- Lhx2: (TS21, RNA in situ) PMID:9880598
- Lhx9: (TS21, RNA in situ) PMID:9880598
- Lix1: (TS22, RNA in situ) PMID:12638132
- Lmo7: (TS19, RNA in situ) PMID:19035355
- Lmx1a: (TS22, RNA in situ) PMID:12351192; (TS19, RNA in situ) PMID:10693804; 1 more
- Lypd1: (TS23, RNA in situ) PMID:21267068
- Maoa: (TS23, RNA in situ) PMID:21267068
- Map2: (TS21, immunohistochemistry) PMID:8207383
- Mapk15: (TS23, RNA in situ) PMID:21267068
- Mef2d: (TS21, RNA in situ) PMID:8614558
- Meis2: (TS23, RNA in situ) PMID:37298722
- Mras: (TS19, RNA in situ) PMID:18977283
- Mrps6: (TS23, RNA in situ) PMID:21267068
- Msx2 (msh homeobox 2): (TS19, RNA in situ)
- Mtus2 (microtubule associated tumor suppressor candidate 2): (TS23, RNA in situ) PMID:21267068
- Ncam1: (TS21, RNA in situ) PMID:7910552
- Ncor2: (TS19, RNA in situ) PMID:10097068
- Ndrg2: (TS19, RNA in situ) PMID:22143493
- Nefm: (TS19, immunohistochemistry) PMID:7510589
- Nkx2-9: (TS20, RNA in situ) PMID:34884468
- Nkx6-1: (TS20, immunohistochemistry) PMID:22627282
- Nmnat2: (TS23, RNA in situ) PMID:21267068
- Nnat: (TS25, RNA in situ) PMID:7556909; (TS21, RNA in situ) PMID:7556909; 1 more
- Npas3: (TS19, RNA in situ) PMID:10534623
- Nr2f1: (TS20, RNA in situ) PMID:7708064
- Nr2f2: (TS19, RNA in situ) PMID:7947324; (TS20, RNA in situ) PMID:7708064
- Nrdc: (TS20, RNA in situ) PMID:9479496
- Nrp1: (TS18, RNA in situ) PMID:8748368
- Onecut1: (TS20, immunohistochemistry) PMID:23669529; (TS26, immunohistochemistry) PMID:23669529
- Otp: (TS19, RNA in situ) PMID:37298722; (TS20, RNA in situ) PMID:7913821
- Otx1: (TS20, RNA in situ) PMID:8101484
- Otx2 (orthodenticle homeobox 2): (TS18, immunohistochemistry) PMID:9753681
- Pafah1b1 (platelet-activating factor acetylhydrolase, isoform 1b, subunit 1): (TS20, RT-PCR) PMID:22522921
- Pafah1b2 (platelet-activating factor acetylhydrolase, isoform 1b, subunit 2): (TS20, RT-PCR) PMID:22522921
- Pafah1b3: (TS20, RT-PCR) PMID:22522921
- Panx1: (TS19, RNA in situ) PMID:26453396
- Patz1: (TS20, RNA in situ) PMID:22886576
- Pax2: (TS19, RNA in situ) PMID:1283313; (TS21, RNA in situ) PMID:1283313
- Pax5: (TS21, RNA in situ) PMID:1283313; (TS19, RNA in situ) PMID:1283313
- Pax6: (TS26, RNA in situ) PMID:1687460
- Pax8: (TS21, RNA in situ) PMID:1283313; (TS19, RNA in situ) PMID:1283313
- Pde4d: (TS20, RNA in situ) PMID:24220334
- Pdha1 (pyruvate dehydrogenase E1 alpha 1): (TS19, immunohistochemistry) PMID:7510589
- Pecam1: (TS20, immunohistochemistry) PMID:7493406
- Phf21a: (TS22, RNA in situ) PMID:22770980
- Phox2a: (TS21, RNA in situ) PMID:7910552
- Phox2b: (TS20, RNA in situ) PMID:11076752
- Pomt1: (TS20, RNA in situ) PMID:17456771
- Pou2f2: (TS20, RNA in situ) PMID:1550677
- Pqbp1: (TS23, immunohistochemistry) PMID:16190883; (TS26, immunohistochemistry) PMID:16190883
- Ptma: (TS20, RNA in situ) PMID:8866647; (TS22, RNA in situ) PMID:8866647
- Ptprk: (TS22, RNA in situ) PMID:9510027
- Pygo2: (TS20, RNA in situ) PMID:15234002
- Rab13: (TS23, RNA in situ) PMID:21267068
- Rabac1: (TS23, RNA in situ) PMID:21267068
- Rcan1: (TS28, RNA in situ) PMID:11231093
- Ret (ret proto-oncogene): (TS19, RNA in situ) PMID:11076752; (TS20, RNA in situ) PMID:11076752
- Ric8a: (TS20, knock-in reporter) PMID:12971991
- Selenop: (TS24, RNA in situ) PMID:18956332; (TS22, RNA in situ) PMID:18956332; 2 more
- Set: (TS19, RNA in situ) PMID:10847589; (TS21, RNA in situ) PMID:10847589
- Sh3glb2: (TS23, RNA in situ) PMID:21267068
- Skor2: (TS20, RNA in situ) PMID:18522874; (TS20, immunohistochemistry) PMID:18522874
- Slit1 (slit guidance ligand 1): (TS25, RNA in situ) PMID:10433822
- Slit2: (TS20, RNA in situ) PMID:10349621
- Sod1: (TS22, RNA in situ) PMID:17786570
- Sod3: (TS19, RNA in situ) PMID:21156216; (TS20, RNA in situ) PMID:21156216
- Sorl1 (sortilin-related receptor, LDLR class A repeats-containing): (TS22, RNA in situ) PMID:9510025
- St3gal5: (TS21, RNA in situ) PMID:11059835; (TS18, RNA in situ) PMID:11059835
- Stk33: (TS23, immunohistochemistry) PMID:16176263
- Stk40 (serine/threonine kinase 40): (TS20, RNA in situ) PMID:15893606
- Synpr (synaptoporin): (TS23, RNA in situ) PMID:21267068
- Tal1: (TS21, RNA in situ) PMID:9931488; (TS20, RNA in situ) PMID:22627282; 1 more
- Tal2: (TS21, RNA in situ) PMID:9931488
- Tex19.1: (TS23, RNA in situ) PMID:21267068
- Tgif2: (TS23, RNA in situ) PMID:15749073; (TS20, RNA in situ) PMID:15749073
- Th: (TS23, RNA in situ) PMID:21267068; (TS21, RNA in situ) PMID:7910552
- Tle3 (transducin-like enhancer of split 3): (TS22, RNA in situ) PMID:8645603
- Trim25: (TS19, RNA in situ) PMID:7592654
- Trpv2: (TS23, RNA in situ) PMID:21267068
- Ttc3: (TS20, RNA in situ) PMID:9603993; (TS20, RNA in situ) PMID:10473140; 1 more
- Tubb6: (TS23, RNA in situ) PMID:21267068
- Ubash3b (ubiquitin associated and SH3 domain containing, B): (TS23, RNA in situ) PMID:21267068
- Uchl4: (TS23, RNA in situ) PMID:21267068
- Usp22: (TS23, RNA in situ) PMID:21267068
- Usp9x: (TS20, RNA in situ) PMID:9178254
- Vsx2: (TS18, RNA in situ) PMID:7914735
- Wdr62: (TS19, RNA in situ) PMID:20729831
- Wnt1: (TS23, northern) PMID:3594566; (TS19, northern) PMID:3594566
- Wnt7a: (TS19, RNA in situ) PMID:18364260
- Wwox: (TS19, immunohistochemistry) PMID:15026124
- Zc2hc1a: (TS23, RNA in situ) PMID:21267068
- Zfhx3: (TS26, RNA in situ) PMID:37298722
- Zfhx4 (zinc finger homeodomain 4): (TS26, RNA in situ) PMID:37298722
- Zik1 (zinc finger protein interacting with K protein 1): (TS23, RNA in situ) PMID:21267068
